GO term: rRNA (guanine-N7-)-methyltransferase activity
Species: Saccharomyces cerevisiae S288C
Database: Gene Ontology annotations
Description: Catalysis of the reaction: S-adenosyl-L-methionine + rRNA = S-adenosyl-L-homocysteine + rRNA containing N7-methylguanine.
Identifier: GO:0070043
Parent terms: is a N-methyltransferase activity; is a rRNA (guanine) methyltransferase activity
Aspect: molecular function
Evidence codes: NAS non-traceable author statement

Complexes and other annotated entities (1):
- BUD23-TRM112 methyltransferase complex: enables, NAS PMID:22493060
